Relations of Homo sapiens DSE in curated interaction databases, through Pathway Commons

DSE interacts with ACSL4 (IntAct/BioGRID) [PMID 21988832]; C1orf54 (BioGRID) [PMID 33961781]; CD1E (BioGRID) [PMID 33961781]; CD79B (IntAct/BioGRID) [PMID 28514442, 33961781]; CHRNA3 (IntAct/BioGRID) [PMID 28514442, 33961781]; CHRNB2 (BioGRID) [PMID 33961781]; CLEC12B (BioGRID) [PMID 33961781]; FAXC (BioGRID) [PMID 33961781]; GNPTAB (BioGRID) [PMID 33961781]; HLA-DPA1 (IntAct/BioGRID) [PMID 26186194, 28514442, 33961781]; HLA-DQA1 (BioGRID) [PMID 33961781]; HLA-DRA (BioGRID) [PMID 33961781]; HTR3A (IntAct/BioGRID) [PMID 28514442, 33961781]; INTS11 (IntAct/BioGRID) [PMID 21988832]; MCOLN2 (BioGRID) [PMID 33961781]; MGAT4C (IntAct/BioGRID) [PMID 28514442, 33961781]; NEK4 (IntAct/BioGRID) [PMID 25798074]; NRBP1 (BioGRID) [PMID 33961781]; NRG1 (IntAct/BioGRID) [PMID 26186194, 28514442, 33961781]; PARS2 (BioGRID) [PMID 33961781]; PICK1 (IntAct/BioGRID) [PMID 26186194, 28514442, 33961781]; RNF123 (BioGRID) [PMID 29676528]; SCGB2A2 (BioGRID) [PMID 33961781]; SIDT2 (BioGRID) [PMID 33961781]; SLC7A14 (BioGRID) [PMID 33961781].
DSE interacts with SYNE4 (IntAct/BioGRID) [PMID 26186194, 28514442, 33961781]; TGOLN2 (BioGRID) [PMID 35696571]; TMEM186 (BioGRID) [PMID 33961781]; TMEM59 (BioGRID) [PMID 33961781]; VIRMA (BioGRID) [PMID 29507755].